Organism: Homo sapiens
Source: KEA3, GTEx.coexp library
Content: genes co-expressed with the kinase across GTEx samples

Co-expressed genes (300):
ABCA17P, ABCC12, ACRBP, ACRV1, ACTL7A, ACTL7B, ADAD2, ADAM2, ADAM29, ADAM30, AGBL5, ALKBH7, ANKRD18DP, ANKRD19P, ANKRD30BL, ANKRD45, ARHGAP35, ATOH1, AXDND1, AZIN2, BAP1, BCL2L14, BEST4, BOD1L2, BPIFA3,
BSN-DT, C16orf90, C16orf96, C1orf167, C1orf94, C5orf52, C9orf43, CA7, CABYR, CALR3, CAPN5, CASC16, CATSPERG, CATSPERZ, CCDC136, CCDC157, CCDC158, CCDC181, CCDC183, CCDC34, CCDC42, CCDC87, CCER1, CCNA1, CCNY,
CDH17, CDIPTOSP, CDX1, CDX2, CENPS, CEP43, CETN1, CFAP184, CFAP206, CFAP221, CFAP97D1, CFAP99, CHCT1, CHST5, COX6B2, COX7A2, COX8C, COXFA4L3, CPA5, CRACD, CSMD2-AS1, CT62, CT75, DAW1, DCC,
DDI1, DDX25, DEUP1, DNAAF8, DNAJC5G, DNAL4, DPCD, DPP10-AS1, DRC10, DRC2, DRC5, DRC7, DSCR8, DSG2-AS1, DYNLRB2, EFCAB5, EFCAB6, EIF4G3, ELP5, EPCAM, ERICH3, ERICH6, EXD1, FAM186B, FAM217A,
FAM221B, FAM229B, FAM230I, FANK1, FBXO15, FBXO24, FBXW5, FER1L5, FNDC11, FSIP2, FTMT, GALNTL5, GAPDHS, GARIN1B, GARIN5A, GARIN5B, GAS2L1P2, GGA1, GPA33, GPR137, GTSF1, GUCA1A, HDGFL1, HENMT1, HEPACAM2,
HHLA2, HIPK4, HSF5, IFT122, IL13, IQCE, IQCM, IRGC, ISX, IZUMO4, KCNA6, KCTD19, KIF17, KLHDC3, KLHDC9, KLHL10, KRT18P55, LEF1-AS1, LGALS4, LIAT1, LIN28B, LINC00567, LINC00668, LINC01191, LINC01224,
LINC01664, LINC02292, LINC02293, LINC02441, LINC02901, LRRC19, LRRC27, LRRC36, LRRC56, LRRC73, LRRC75A, LRRIQ4, LRTOMT, LRWD1, LYZL2, LYZL4, MAEL, MARCHF10, MARCHF11, MCHR2-AS1, MFSD6L, MMEL1, MORN2, MOV10L1, MROH2B,
MROH7, NME5, NUP210L, NUTM1, NXPE1, NXPE4, ODAD4, ODF2, OSCP1, OTOP2, PABPC3, PAPOLB, PAX4, PCSK4, PCYT2, PDHA2, PDXK, PFN4, PHF7, PHGR1, PHKG2, PHLPP2, PLCH1, PMFBP1, PPP1R14D,
PPP1R2B, PPP1R36, PPP1R7, PRKACG, PROCA1, PRPS1L1, PRR15, PRR19, PRR22, PRRC2A, PRSS54, RAB11FIP5, RBMXL2, RETREG2, RFX4, RIBC2, ROPN1, ROPN1B, RPL10L, RUVBL2, SAMD15, SATB2, SATB2-AS1, SAXO5, SEPTIN12,
SH2D6, SH2D7, SHANK2-AS1, SHCBP1L, SLCO6A1, SMKR1, SOX30, SPA17, SPACA1, SPACA3, SPACA4, SPATA17, SPATA31C1, SPATA31C2, SPATA31F1, SPATA33, SPATA46, SPINK2, SPMAP2, SPPL2B, SRPK2, SRRM2-AS1, SRSF12, SSX2IP, STKLD1,
STPG1, STPG3, STRBP, SYCE1, SYCE3, TBC1D21, TBC1D26, TBL2, TCAM1P, TCP10L3, TCP11, TDRD5, TESMIN, TEX26, TEX38, TMEM191A, TMEM191C, TMEM210, TMEM239, TPD52L3, TRIM36, TSACC, TSGA10, TSNAXIP1, TTC21A,
TTC23L, TTC29, TTC39A, TTLL13, TTLL6, TUBB4B, TULP2, UBL4B, URAD, USP29, VRK3, VWA3B, WBP2NL, WDR87, YBX2, ZC2HC1C, ZC3H11D, ZDHHC23, ZFHX2, ZG16, ZMYND10, ZNF571-AS1, ZNRF4, ZPBP, ZPBP2

Kinase: EPHA10 (EPH receptor A10)
